ZNF154 (zinc finger protein 154)
Homo sapiens, ChEA3 tissue library, urinary

Content: genes co-expressed with the factor in samples of this tissue

Co-expressed genes (300):
POLR1HASP, LRRC37BP1, RP11-252A24.2, SUGT1, NBPF1, ZNF345, DET1, TPTEP1, NUDT3, ZNF761, SMIM8, VDAC1P8, ZC3H12B, RP1-283E3.4, SLC71A3P, ZC3H6, DTWD1, UBE2Q2P1, CACNB2, KIAA1614, MRPS31P5, PARGP1, AC005154.7, RP3-449O17.1, KIF27,
AC002429.5, CROCCP3, NKAPP1, ZNF550, IFT38, ZFP90, CC2D2B, RP11-686G8.1, UHRF2P1, AC093642.5, SUGT1P3, ZNF605, CCDC180, PKD2L2, TIMM23B, ZNF785, ZNF518A, AC007875.2, ADAM20, RP11-401E9.3, AC129778.2, ZPR1P1, DCP1A, GANC, RSU1P2,
ACYP2, GPR37L1, TIRAP, HTR2A, SETMAR, AF011889.5, HMGN2P46, SPDYE15, ATP6AP1L, BMS1P2, ZNF564, ZC3H10, RP11-381O7.3, CHRNB2, FBXL13, RP11-295P9.13, CSNK1G1, FGF10, INSL6, ADAM20P1, LINC01347, ADAMTS7P4, ZNF19, RP11-212P7.1, ZNF596,
ZNF813, RP11-574K11.31, HMGN2P35, GHRL, NFATC3, ZNF512, LINC00674, PDXDC2P, TMEM231, RAB28P5, CCDC32, GPR79P, DUSP19, SIGLEC16, GUSBP2, RP11-680E19.1, C10orf143, RP11-849H4.2, RP11-69H7.2, RRN3P2, TAOK1, RP11-43F13.1, RP11-353N4.5, PIK3R6, GTF2IP12,
VIPR2, SCIMP, SPECC1L-ADORA2A, RP11-33B1.1, ANOS2P, SHISA6, ZNF337, C2orf92, SRD5A2, RP11-98L12.2, RSU1P3, FAM161B, TAS2R12P, OR7E13P, OR5E1P, HEATR4, RP11-403I13.4, SPDYE1, HSFY2, SBF2, ARSLP1, CHFR, RRN3P1, TRBV27, CTC-295J13.3,
RP11-848P1.9, NUTM2B, HMBOX1, SSUH2, DEFB109B, SPDYE5, RP11-15B24.3, TAF1, DEFB109A, CARD14, RP11-303G3.6, FER1L5, BMS1P4, TPTE2P6, CEP164P1, MKRN3, FAM231D, KIZ, CREB1, RP11-1221G12.2, CD99P1, MLYCD, RPL23AP11, RP11-454P7.3, CTD-2207L17.1,
INHCAP, CCDC150P1, AC005779.2, ZNF718, SERTM2, RP11-504P24.3, CTD-2554C21.2, EIF4ENIF1, RP3-370M22.8, WASHC2EP, ENPP7P1, TSSK1B, PFN1P4, RP11-506K19.1, OR52H2P, FAM90A2P, ZNF705A, RP5-1173I20.1, PARP4P3, RPL23AP87, RP11-231C14.6, RP11-848G14.2, SULT1A3, OR7E12P, GPATCH2L,
LMAN1L, PPP2R2D, OR8T1P, PGA4, SERHL2, RP11-342A23.1, RP11-844P9.2, RRN3P3, IFITM4P, KRT18P7, ARMCX4, BMS1P3, BEAN1, RP11-404P21.9, RAB44, RAB40A, ZNF611, IDSP1, AC131097.4, USP3, TRGV2, RFPL1, BMS1P1, RP11-419C5.2, CCDC200,
SIAH1, FAM91A3P, RP11-382B18.5, TMEM191C, RP13-33H18.1, AC006116.20, RFX4, RP11-274B21.13, RP1-37E16.12, EEF1DP7, AC016582.2, ZNF969P, RP11-672F9.1, SLC25A51, PFN1P8, OR5BK1P, TRGV4, PRR13P2, RP11-433C9.3, RP11-402G3.5, GOLGA8M, RP11-472I20.5, ANTXRLP1, RPL23AP34, STPG4,
RP11-402G3.3, FAM238A, TBC1D26, KLRA1P, CSPG4P5, GUCY2C, RP11-192N10.2, RP11-113D6.10, RP11-507M3.1, MRPL35P3, NBPF5P, TEX21P, RP11-6B6.3, GRM5, AC009120.3, CCDC192, CH17-472G23.2, ZNF765, LILRA5, RP11-795F19.5, LINC00680, DIS3L2, SVIL2P, BLID, UBE2L2,
TMEM260, PPP1R2P1, PKD1L3, JRK, FBXL22, RP11-403P17.5, AL365273.1, NUP210P3, RP11-236F9.2, C3orf86P, HCG27, SEPTIN7P6, RP11-697N18.3, RP11-15H20.8, RP11-529I21.2, RP11-12A20.11, ZNF140, HCG22, MYOT, LGALS9DP, RP11-23J18.1, KCNJ13, ZNF705EP, PHF24, RP11-885B4.2,
RP11-495P10.10, ZBTB32, ZKSCAN7, RP11-1023L17.1, SMIM31, NPIPB1P, MISFA, MLIP, CTD-2313N18.7, PFN1P6, SIGLEC22P, RP11-505K9.4, TRGV5, FBXO24, RP11-55J15.2, SIGLEC11, AC092835.2, ZNF23, RPSAP41, RP11-741G21.1, RP11-248C1.3, RP11-508N22.9, KIF28P, AAMDC, RP4-777O23.3
